# Mandibulofacial Acrofacial dysostosis

Organism: Homo sapiens
Source: PanelApp Australia gene panels (green: diagnostic grade; amber: borderline; red: low evidence)

This panel was developed and is maintained by VCGS. This panel contains genes associated with the facial dysostoses, which can be subdivided into mandibulofacial dysostoses, which present with craniofacial defects only, and acrofacial dysostoses, which encompass both craniofacial and limb anomalies. Facial dysostoses arise as a consequence of abnormal development of the first and second pharyngeal arches and their derivatives, including the upper and lower jaw and their hyoid support structures.

Genes on the panel (39):
- CDC27 (cell division cycle 27): green, (monoallelic; craniofacial microsomia MONDO:0015397) PMID:38731925
- CHAF1A (chromatin assembly factor 1 subunit A): green, (monoallelic; oculoauriculovertebral spectrum with radial defects  MONDO:0007712, CHAF1A-related) PMID:39333427
- CTDSP2 (CTD small phosphatase 2): amber, (monoallelic; Craniofacial microsomia, MONDO:0015397) PMID:39941065 PMID:38731925
- DHODH (dihydroorotate dehydrogenase (quinone)): green, (biallelic; Miller syndrome, MIM# 263750) PMID:19915526 PMID:20220176
- EDN1 (endothelin 1): amber, (biallelic; Auriculocondylar syndrome 3, MIM# 615706) PMID:23315542 PMID:23913798
- EDNRA (endothelin receptor type A): green, (monoallelic; Mandibulofacial dysostosis with alopecia, MIM# 616367) PMID:25772936 PMID:27671791
- EFTUD2 (elongation factor Tu GTP binding domain containing 2): green, (monoallelic; Mandibulofacial dysostosis, Guion-Almeida type, MIM# 610536; Mandibulofacial dysostosis-microcephaly syndrome MONDO:0012516) PMID:22305528 PMID:23188108
- EIF4A3 (eukaryotic translation initiation factor 4A3): green, (biallelic; Robin sequence with cleft mandible and limb anomalies, MIM# 268305; Richieri-Costa-Pereira syndrome) PMID:24360810
- EVC (EvC ciliary complex subunit 1): green, (biallelic; Weyers acrofacial dysostosis, MIM# 193530; Ellis-van Creveld syndrome, MIM# 225500) PMID:10700184 PMID:23220543
- EVC2 (EvC ciliary complex subunit 2): green, (both monoallelic and biallelic; Ellis-van Creveld syndrome, MIM# 225500; Weyers acrofacial dysostosis, MIM# 193530) PMID:16404586 PMID:19810119
- FOXI3 (forkhead box I3): green, (monoallelic; Craniofacial microsomia 2, MIM# 620444) PMID:36260083 PMID:37041148
- GNAI3 (G protein subunit alpha i3): green, (monoallelic; Auriculocondylar syndrome 1, OMIM #602483) PMID:22560091 PMID:16114046
- GSC (goosecoid homeobox): green, (biallelic; Short stature, auditory canal atresia, mandibular hypoplasia, skeletal abnormalities, MIM# 602471) PMID:24290375
- LMNA (lamin A/C): green, (biallelic; Mandibuloacral dysplasia with type A lipodystrophy, MONDO:0009557)
- MTX2 (metaxin 2): green, (biallelic; Mandibuloacral dysplasia progeroid syndrome, MIM# 619127; Mandibuloacral dysplasia) PMID:32917887
- MYT1 (myelin transcription factor 1): green, (monoallelic; Craniofacial microsomia; OAV spectrum) PMID:28612832 PMID:32871052
- OTX2 (orthodenticle homeobox 2): amber, (monoallelic; Otocephaly-dysgnathia complex) PMID:24167467 PMID:25589041
- PBX1 (PBX homeobox 1): green, (monoallelic; Congenital anomalies of kidney and urinary tract syndrome with or without hearing loss, abnormal ears, or developmental delay, MIM# 617641) PMID:28566479 PMID:29036646
- PLCB4 (phospholipase C beta 4): green, (both monoallelic and biallelic; Auriculocondylar syndrome 2A, MIM# 614669; Auriculocondylar syndrome 2B, MIM# 620458) PMID:22560091 PMID:23315542
- POLD1 (DNA polymerase delta 1, catalytic subunit): green, (monoallelic; Mandibular hypoplasia, deafness, progeroid features, and lipodystrophy syndrome, MIM# 615381) PMID:31629014 PMID:31449058
- POLR1A (RNA polymerase I subunit A): green, (monoallelic; Acrofacial dysostosis, Cincinnati type, MIM# 616462) PMID:25913037
- POLR1B (RNA polymerase I subunit B): green, (monoallelic; Treacher-Collins syndrome type 4) PMID:31649276
- POLR1C (RNA polymerase I and III subunit C): green, (biallelic; Treacher Collins syndrome 3, MIM# 248390) PMID:21131976 PMID:30957429
- POLR1D (RNA polymerase I and III subunit D): green, (both monoallelic and biallelic; Treacher Collins syndrome 2, MIM# 613717) PMID:21131976 PMID:24603435
- PRRX1 (paired related homeobox 1): green, (both monoallelic and biallelic; Agnathia-otocephaly complex, MIM# 202650) PMID:21294718 PMID:22211708
- RBM10 (RNA binding motif protein 10): green, (x-linked; TARP syndrome, MIM# 311900) PMID:20451169 PMID:24259342
- RPL11 (ribosomal protein L11): amber, (monoallelic; Diamond-Blackfan anemia 7, MIM# 612562; MONDO:0012938) PMID:19061985
- RPL5 (ribosomal protein L5): amber, (monoallelic; Diamond-Blackfan anemia 6, MIM# 612561; MONDO:0012937) PMID:19061985
- RPS26 (ribosomal protein S26): amber, (monoallelic; Diamond-Blackfan anemia 10, MIM# 613309; MONDO:0013217) PMID:20116044 PMID:23812780
- RPS28 (ribosomal protein S28): green, (monoallelic; Diamond Blackfan anaemia 15 with mandibulofacial dysostosis, MIM# 606164) PMID:24942156 PMID:40135709
- SF3B2 (splicing factor 3b subunit 2): green, (monoallelic; Craniofacial microsomia, MIM#164210) PMID:34344887
- SF3B4 (splicing factor 3b subunit 4): green, (monoallelic; Acrofacial dysostosis 1, Nager type, MIM# 154400) PMID:22541558 PMID:23568615
- SHROOM3 (shroom family member 3): amber, (monoallelic; Craniofacial microsomia MONDO:0015397)
- SNRPB (small nuclear ribonucleoprotein polypeptides B and B1): green, (monoallelic; Cerebrocostomandibular syndrome, MIM# 117650) PMID:25047197 PMID:25504470
- TCOF1 (treacle ribosome biogenesis factor 1): green, (monoallelic; Treacher Collins syndrome 1, MIM# 154500) PMID:12444270 PMID:15150774
- TMCO1 (transmembrane and coiled-coil domains 1): green, (biallelic; Craniofacial dysmorphism, skeletal anomalies, and mental retardation syndrome, MIM# 213980) PMID:20018682 PMID:23320496
- TSR2 (TSR2 ribosome maturation factor): red, (x-linked; Diamond-Blackfan anemia 14 with mandibulofacial dysostosis, MIM# 300946) PMID:24942156
- TXNL4A (thioredoxin like 4A): green, (biallelic; Burn-McKeown syndrome, MIM# 608572; Choanal atresia - deafness - cardiac defects - dysmorphism syndrome, MONDO:0012064) PMID:25434003
- VGLL2 (vestigial like family member 2): green, (biallelic; Syngnathia, MONDO:0015409, VGLL2-related) PMID:37666660

Parent terms: is a Dysmorphic and congenital abnormality syndromes
